Compound: FEPRAZONE
Species: Homo sapiens
Database: DGIdb

Targets (5):
- AR (androgen receptor): DTC
- GMNN (geminin DNA replication inhibitor): DTC
- HSPB1 (heat shock protein family B (small) member 1): DTC
- NFE2L2 (NFE2 like bZIP transcription factor 2): DTC
- VDR (vitamin D receptor): DTC
